ceramide metabolic process
Sus scrofa, Gene Ontology annotations

The chemical reactions and pathways involving ceramides, any N-acylated sphingoid.

Identifier: GO:0006672
Synonyms: ceramide metabolism
Parent terms: is a sphingolipid metabolic process
Child terms with annotated genes: ganglioside metabolic process (21); glycosylceramide metabolic process (11); ceramide biosynthetic process (44); ceramide catabolic process (16)
Aspect: biological process
Evidence codes: IBA biological aspect of ancestor; IEA electronic annotation; ISS sequence or structural similarity

Genes annotated directly (1):
- PLPP1 (phospholipid phosphatase 1): involved in, ISS

Genes annotated directly: involved in, IEA (12):
A0A8W4FF48, ABCA12, ACER1, ACER2, ACER3, CERT1, CLN8, FUT7, PLPP2, PLPP3, SGPL1, SMPD2

Genes annotated directly: involved in, IBA; IEA (5):
CERK ORMDL3 ORMDL2 ORMDL1 PLA2G15

Further genes annotated to more specific terms (58):
- B4GALT5 (beta-1,4-galactosyltransferase 5)
- ASAH2 (N-acylsphingosine amidohydrolase 2)
- NEU4 (neuraminidase 4)
- NEU1 (neuraminidase 1)
- NEU2 (neuraminidase 2)
- ST6GALNAC4 (ST6 N-acetylgalactosaminide alpha-2,6-sialyltransferase 4)
- PNPLA1 (patatin like phospholipase domain containing 1)
- GDF1 (growth differentiation factor 1)
- KDSR (3-ketodihydrosphingosine reductase)
- B3GALT1 (beta-1,3-galactosyltransferase 1)
- B3GALT4 (beta-1,3-galactosyltransferase 4)
- FA2H (fatty acid 2-hydroxylase)
- CERS4 (ceramide synthase 4)
- CERS6 (ceramide synthase 6)
- GM2A (ganglioside GM2 activator)
- SGMS2 (sphingomyelin synthase 2)
- HEXB (hexosaminidase subunit beta)
- B4GALT6 (beta-1,4-galactosyltransferase 6)
- GLB1 (galactosidase beta 1)
- NEU3 (neuraminidase 3)
- HEXA (hexosaminidase subunit alpha)
- ST8SIA6 (ST8 alpha-N-acetyl-neuraminide alpha-2,8-sialyltransferase 6)
- SGMS1 (sphingomyelin synthase 1)
- SAMD8 (sterile alpha motif domain containing 8)
- ST6GALNAC5 (ST6 N-acetylgalactosaminide alpha-2,6-sialyltransferase 5)
- GALC (galactosylceramidase)
- SPTLC3 (serine palmitoyltransferase long chain base subunit 3)
- B4GALT3 (beta-1,4-galactosyltransferase 3)
- SMPD5 (sphingomyelin phosphodiesterase 5)
- CERS5 (ceramide synthase 5)
- SPTSSA (serine palmitoyltransferase small subunit A)
- CERS3 (ceramide synthase 3)
- GAL3ST1 (galactose-3-O-sulfotransferase 1)
- CLN6 (CLN6 transmembrane ER protein)
- ST3GAL1 (ST3 beta-galactoside alpha-2,3-sialyltransferase 1)
- UGCG (UDP-glucose ceramide glucosyltransferase)
- SPTLC1 (serine palmitoyltransferase long chain base subunit 1)
- DEGS2 (delta 4-desaturase, sphingolipid 2)
- GBA3 (glucosylceramidase beta 3)
- DEGS1 (delta 4-desaturase, sphingolipid 1)
- SPTLC2 (serine palmitoyltransferase long chain base subunit 2)
- TLCD3B (TLC domain containing 3B)
- SMPD1 (sphingomyelin phosphodiesterase 1)
- GBA2 (glucosylceramidase beta 2)
- GBA1 (glucosylceramidase beta 1)
- ALOXE3 (arachidonate lipoxygenase 3)
- B4GALNT1 (beta-1,4-N-acetyl-galactosaminyltransferase 1)
- ST3GAL2 (ST3 beta-galactoside alpha-2,3-sialyltransferase 2)
- LOC397380 (beta-1,4-galactosyltransferase 4)
- CYP4F22 (cytochrome P450 family 4 subfamily F member 22)
- ST6GALNAC6 (ST6 N-acetylgalactosaminide alpha-2,6-sialyltransferase 6)
- ALOX12B (arachidonate 12-lipoxygenase, 12R type)
- B3GALT2 (beta-1,3-galactosyltransferase 2)
- ASAH1 (N-acylsphingosine amidohydrolase 1)
- ST6GALNAC3 (ST6 N-acetylgalactosaminide alpha-2,6-sialyltransferase 3)
- CERS2 (ceramide synthase 2)
- ST8SIA4 (ST8 alpha-N-acetyl-neuraminide alpha-2,8-sialyltransferase 4)
- SPTSSB (serine palmitoyltransferase small subunit B)
